Factor: Tbp (TATA box binding protein)
Species: Mus musculus
Database: ChIP-Atlas target genes
Method: ChIP-seq peaks within 1 kb of the transcription start site, averaged over public experiments; at most 1,000 genes are listed

Genes ranked by mean peak score (1000):
Prmt5 Polg Rab11a Ilf2 Ndufs7 Knl1 Ctnna3 Lta4h Plekhg2 Sugct Mplkip Fbxo31 Slc9a1 Fmc1 Mettl26 Smarcc2 Sacm1l Tti2 Calm1 Ccdc107 Mynn Eapp Rps29 Elf1 Ctnnb1
Tia1 Acp6 Rilp Wbp4 Trim41 Cfap418 Rps26 Poldip3 B4gat1 P4ha1 Arl15 Rpl3 Grcc10 Psmb3 H3f3b Rps28 Ndufa7 Polr2a Srsf7 Nabp1 Prdx1 Alyref2 Slc3a2 Med16 Agbl5
Rps20 Rplp0 Gtf2f1 Ier5 H3c6 Mcu Ubb Jpt1 Atf4 2410002F23Rik Errfi1 Npm1 Txnip Rps5 Btg1 Znfx1 H2ax Csrnp2 Skp1 Sod1 H4c3 Parp2 Itpr1 Rps9 Traf7
Arrdc2 H4f16 Rdm1 Hsp90ab1 Fus Srsf2 Mfsd11 Hsp90aa1 Amd2 Amd1 H2ac19 H2ac18 Rpl41 Rps12 Oaz1 Hspa5 Eef2 H2bc4 H2ac6 Klf2 Gtf2b Anp32e Tubb2a Fam53c Rpl18a
Cdkn2aip Ints6 G3bp1 Sfpq Hnrnph1 Rps2 Cirbp Zbtb37 Smc3 Pnp Nasp Raly Lrp6 1810009A15Rik Ptp4a1 Por H3c14 Pabpc1 Rpl10a Ddx5 Cep95 Rpl10 Rplp1 Taf4 Wsb1
Srsf3 Ifrd1 Ppp6r3 Polr3e Dgat2 Fasn Calr Arl6ip1 Jund Slc25a4 Rnase4 Ang Tubb4b Rps3 Tfrc Ier5l Sephs2 Rpl22l1 Zfp512 Gadd45b H2az1 Csrp2 Ermp1 Zwilch Rpl4
Gapdh Cited2 Tuba4a H2bc18 Nufip2 Lasp1 H3c13 Actb Tra2b Cdkn1a Rpl12 Lrsam1 Sgk1 Ppp1r15a Plekha4 Dnaja1 Chchd2 Taf4b Fem1b Rcn2 Sde2 Snrpb Gls Rpl26 Tex14
Taf13 Ctsl Ppp1r10 Mrps18b Insig1 H2ac25 Rps6 Mylip Hmox1 Tob1 Slc2a1 H1f2 Rhob Rpsa Mbtps1 Rpl9 Lias Hnrnpab H3c15 Gadd45g Tcta Rhoa Eif4a1 Mat2a Rasl11a
Taf1d Bkgd Aloxe3 Plag1 Hectd4 H3c7 H2bc9 Rpl5 Rps27rt Rab13 Caprin2 Tuba1c Mtf2 Acly Ftl1 Slc1a5 H2bc21 H2ac21 H2ac20 Hspa8 Ube2s Sf3b1 Utp14b Acsl3 Mphosph9
Mtrfr Slc20a1 Ptma Rps21 Pabpc4 Gpx1 Pbld2 Retsat Elmod3 Taf5 Klf6 Ackr3 Tmem259 H1f4 Sqstm1 Tsc22d1 H2ac24 Rpl28 H2bc24 H2bc23 H2ac23 Pcna Hnrnph3 Ccnyl1 Sdc4
Fth1 Aplp2 Rgs2 Ulk2 Plk2 H4c8 Rpl36 Tpi1 H2bc15 H2ac15 H2bc22 H2ac22 H2bc12 H2ac12 Ppia Slc7a5 Rnf19b H2bc6 Mknk2 Cbx5 Rps15 Upf3a Rpl23 H4c18 Pkm
H4c14 Glul Snx5 Mgme1 H2bc13 H2ac13 Tex19.1 Zswim3 Acot8 Mcl1 Sack1d Odc1 Glg1 Slc15a4 Ier2 Hmga1b Hmga1 Eif1 Btn1a1 Dnajb9 Klf7 Ing2 Polr3d Cabyr Sphk2
Eef1a1 Tuba1a Hnrnpa1 Gan Sap18b Sap18 Rnf10 Slbp Prodh Tuba1b Rps17 Hexim1 B2m H2bc11 H2ac11 Ier3 H4c4 Rpl7 Rps24 Ing1 Tank Srsf5 Marcksl1 H4c12 Tmem138
Cyb561a3 Sptan1 Rps10 Rpl18 Cebpa Aldoa Nfkbiz Sub1 Eef2k Dynll1 Rpl7l1 Glce Fam43a Rps7 Id3 Tmsb10 Rps3a1 Pm20d2 Phf5a Aco2 H4c11 Vps52 Rps18 Akr1b1 Pdlim7
Ddit3 Atp5mc3 Zswim6 Tamalin Slc16a1 Kdm4c Mapre1 Dynlt2a2 Dynlt2a3 Rwdd1 Rpl8 Pcyt1a Spindoc Nxf1 Zfp217 Bcl2l13 Rpl13 Rpl6 Socs3 Peli1 Raver1 Ndufs1 Eef1b2 Nanp Fscn1
Ctdsp2 Fos Bclaf1 Tfcp2l1 Rpl11 Gtf3c6 Baiap2 Rpl29 Actg1 Pim3 Aen Srsf6 Icam1 Cd81 Slc2a3 Arl4d Psmf1 Bsg Rsrp1 Gadd45a Ermardl2 Rpl37a H4c9 Lin9 Tmbim6
Tcte3 Rack1 Dexi Rpl7a Med22 Ddx3x Ddit4 Rbm38 BC107364 Txn1 Ciao3 Eif4g2 H1f3 Eloc Ermardl1 Fam171a2 Ubl7 Nptx2 Bacc1 Ahcy Tnrc6c Tsnaxip1 Ranbp10 Nucleolin Ccdc88a
Ybx1 Zfp36l1 Ephb3 Efnb2 Ubc Prps1 Tigd5 Eef1d Ldha Med21 Hps3 Tpt1 P4hb Cltc Rpl17 Cited4 Top1 Flvcr1 Dynll2 Zbtb7a Nfkbia Mkrn3 Id1 BC005537 Vamp1
Azin1 Hspa1b Dgat1 Dmxl1 Rps8 Slc5a3 Mrps6 Calm2 Gtf2a1 Paip2b Klhl21 Cd164 Rpl19 Btg2 Sspn Osbpl9 Pacsin2 Hexim2 Ndrg1 Slc18a1 Atp6v1b2 H3c2 Atp6v0c Rpl15 Nkiras1
Oat Smg5 Sned1 Atp6v1e1 G3bp2 Zfp998 Mad2l1bp Rpl32 Herpud1 Rps19 Rpl27a Myo9b Haus8 Zfp707 Uchl1 Lbh Mob1b Rpl13a Rps4x Rnd1 Rps16 H4c6 Ptbp1 Tra2a Gpatch8
Rnd3 Nfat5 Zfand5 Pdss1 Sf3b3 Cog4 Atad2 Rad54l2 Map1lc3b Dbi 3110009E18Rik H2bc14 Galnt10 Sertad1 Ywhaq Dusp5 Clcn4 Ndufaf3 Zc3h6 Ubn2 Rbm14 Gm21992 Ist1 Stmn1 Hspa2
Tomm34 Pitrm1 Ermard Egr1 Creld1 Rrm2 Ccnt1 H2bc8 H2ac8 Pcbp2 Ddx19a Tagln2 Cfl1 Pirt Srsf1 Hnrnpdl Hes6 Rps23 Mapk1 Ppif Rasl11b Ext1 Slc25a39 Oip5 Nusap1
Hnrnpa2b1 Cbx3 Dohh Dstn Enoph1 Nudt1 Mrpl37 Cyb5rl Styxl1 Mdh2 Rbm25 Impdh2 Tmpo Pdap1 Bud31 Tatdn3 Nsl1 Rheb Hmgb2 Zfp84 Depdc7 Ywhag Polr2g Rplp2 Asah1
Tmed9 Arc Gsta4 Endog Rpl27 Zfp317 Epc1 Vcl Rps15a Notch2 Atp5f1b Rpl36a Kctd5 H3c10 Kdm5b Mecr Mtg1 Atf2 Rps27a Clhc1 Rpl35a Iqcg Gstp1 H3c3 Rab11fip1
Adpgk Slc25a3 Topors Tzmp1 Hes1 Ankle1 Selenos Dpy19l4 Eef1ece2 Eef1akmt4 Alg3 Sin3b Rnf26 Ulk1 Ranbp3 Rpl23a Tbx3 Dhx9 Fam133b H4c17 Dcaf10 H3f3a Rpl14 Set Rab11fip3
Krr1 Septin11 Pdia3 Catsper2 Wdr76 Mfap1a Atl2 Katna1 Rad54l Smarca5 Tsc1 Hmgcs1 Cycs Slit2 Rfx1 Piezo1 Dbr1 Cdc73 Clk1 H1f5 Hspa1l Hspa1a Ep400 Mettl16 Sart1
Idi1 Ccn2 Tnrc6b Tomm20 Dnajb1 Klf5 Eif5 Azin2 Spp1 Trip4 Slc25a30 Rpl21 Zfp622 Gosr1 Map4 Tma7 Ccdc51 H1f1 Sugp1 Mau2 Prpsap2 Taf15 Ndufc2 Pradc1 Cct7
Rpl34-ps1 Rpl34 Ubxn6 Alas1 Slc35f1 Paxip1 Eif4ebp2 Ptcd2 Mrps27 Rpl31 Slc25a5 Agk Zfat Colgalt1 Trap1 Hdgfl2 Setd5 Tgds Coro1c Mrps7 Gga3 Nsun4 Urgcp Rbm27 Cks2
Prmt7 Klf4 Acy3 Lsm14b Rpl24 Junb Srp68 Scd2 Rbbp6 Hdlbp Rpl37 Magoh Mvk Mmab Hmgb1 Zfp397 Btbd10 Rsbn1l Fn1 Arl4a Saxo6 H3c1 Zfp41 Dnajb4 Sod2
Tob2 Rps14 Ints14 Homer1 Smoc1 Rnaset2b Gpr155 Nabp2 Uqcrq Spg11 Wdr89 Trim28 Rapgef6 Rpl39 Canx Neu1 Uhrf2 Herc2 Msmo1 Rraga Tmem242 Slc16a10 Fubp1 Psmb2 Tango6
Fabp5 Kdm3a Rnaset2a Hnrnpa3 Arf2 Cct8 Tubb5 Kdm6a H2bc3 Eif3b Uspl1 Pheta1 Psmd5 H4c1 Klf10 Chka Pspc1 Slc30a6 Ppp1r12b Rtn4 Aldh3a2 Akr1a1 Atp1b3 Ddb1 Bcl6
Id2 Fpgs Zdhhc17 Ankhd1 Rps13 Top2a Gabpb2 Hax1 Dhx32 Zcwpw2 Azi2 Sat1 Slc26a2 Trnp1 Haus1 H4c2 Tango2 Bfar Rpl36al Mgat2 Mplkipl1 C2cd4b Ccdc9 Rbm34 Plxna3
Pik3r3 Dusp1 Mak16 Rnf34 Mt2 Hmgxb4 Faim Tubb6 Rpl35 Mtmr2 Otub1 Smg9 Aldh4a1 Sec62 D030056L22Rik Txndc11 Sap130 Cth Prpf38a Orc1 Ppp1r2 Mrpl1 Map2k2 Cox10 Slc38a2
Fbxo15 Ogt Rpl22 Zfp963 Rbm39 Hemk2 Csnk1a1 Ppp1r8 Tmsb4x Gtf3c5 Nedd1 Cdc5l Lactb2 Ptcd3 Polr1a Cdk12 Khsrp Pnn Selenot Fbxo47 Pcnp H3c11 Kat6a Kdm4d Cwc15
Zfp120 Ntm Rsl1d1 Mgat4a Atp5f1a Setd3 Ccnk Lrpap1 Ttc41 Hsp90b1 Dhx30 Zfp36 Mrpl39 Snrpd3 Gucd1 Eif4h Ddx39a Cdk1 Srgap2 Cenpu Nfu1 Uros Bccip Ndufa6 Clcc1
Txnrd1 Cdk5rap1 Las1l Kat8 Atf7ip2 Pdss2 Marchf3 Dtwd2 Ero1a Drg1 Fam72a Sord Tiparp Tbc1d13 Msh6 Rbm19 Sec61a2 Pten Rbm3 Maml1 Nr3c2 Nsfl1c Kcnk3 Thada Phaf1
Wipi2 Hdac1 Nmt1 Zc3hav1l Rrn3 Tex30 H3f4 Prdx3 Fam91a1 Dnajc12 Kifc5b Eef1g Cdc20 Paf1 Med29 Rsrc2 Kntc1 Nars1 Mtbp Mrpl13 Xrcc5 Hapstr1 Shld2 Glud1 Hsd17b7
Zfp207 Polr1has Polr1h Naca Snrpd1 Tmod3 Ap1g1 Serbp1 Ints8 Cstf2t Fam204a Tyw1 Cnksr3 Mrfap1 Ttll12 Zfp11 Usp21 Acp2 Mt1 Smim30 Bag3 Prrc2a Dtd2 Irf8 Tab1
H2ac4 Lgr4 Incenp Tada3 Arpc4 Ucp2 Ash2l Stat3 Dnmt1 Taf6 Cnpy4 Tmem209 Ssmem1 Gnai3 Zfp36l2 Ern1 Osbp Vegfa Tbpl1 Rrp15 Sirt1 Ptms Plagl1 Kpna2 Alg8
Slc39a10 Fbxo5 Cotl1 Sac3d1 Akirin1 Ints2 Jak1 Wnk1 Ndel1 Uqcrh Lrrc41 Txndc12 Btf3l4 Socs1 Puf60 Uba2 Mrpl9 Ube2z Tcf4 H2bc7 H2ac7 Manf Rps27l Fgf4 Etv5
